# ENCAINIDE HYDROCHLORIDE

Organism: Homo sapiens
Source: DGIdb

Targets (10):
- SCN10A (sodium voltage-gated channel alpha subunit 10): blocker; ChEMBL
- SCN11A (sodium voltage-gated channel alpha subunit 11): blocker; ChEMBL
- SCN1A (sodium voltage-gated channel alpha subunit 1): blocker; ChEMBL
- SCN2A (sodium voltage-gated channel alpha subunit 2): blocker; ChEMBL
- SCN3A (sodium voltage-gated channel alpha subunit 3): blocker; ChEMBL
- SCN4A (sodium voltage-gated channel alpha subunit 4): blocker; ChEMBL
- SCN5A (sodium voltage-gated channel alpha subunit 5): blocker; ChEMBL
- SCN7A (sodium voltage-gated channel alpha subunit 7): blocker; ChEMBL
- SCN8A (sodium voltage-gated channel alpha subunit 8): blocker; ChEMBL
- SCN9A (sodium voltage-gated channel alpha subunit 9): blocker; ChEMBL
